# KEGG_MEDICUS_REFERENCE_INTEGRIN_ALPHAEBETA2_SIGNALING

Organism: Homo sapiens
Source: MSigDB 2026.2.Hs, KEGG MEDICUS pathways

Pathway Definition from KEGG: CDH1 -> ITGAE+ITGB7 -> (Adaptor,FAK,Src). Integrin alphaEbeta2 signaling. Pathway ID: N01978. Pathway type: Reference. Pathway class: nt06548 Integrin signaling.

Members (21):
- ACTN1 (actinin alpha 1)
- ACTN4 (actinin alpha 4)
- CDH1 (cadherin 1)
- FERMT1 (FERM domain containing kindlin 1)
- FERMT2 (FERM domain containing kindlin 2)
- FERMT3 (FERM domain containing kindlin 3)
- FLNA (filamin A)
- FLNB (filamin B)
- ITGAE (integrin subunit alpha E)
- ITGB7 (integrin subunit beta 7)
- LIMS1 (LIM zinc finger domain containing 1)
- LIMS2 (LIM zinc finger domain containing 2)
- PARVA (parvin alpha)
- PARVB (parvin beta)
- PARVG (parvin gamma)
- PTK2 (protein tyrosine kinase 2)
- PXN (paxillin)
- SRC (SRC proto-oncogene, non-receptor tyrosine kinase)
- TLN1 (talin 1)
- TLN2 (talin 2)
- VCL (vinculin)

Exact source: N01978
